MAPKAPK3 (Homo sapiens): relations recorded in MSigDB transcription factor motif sets

MAPKAPK3 has its expression controlled by GTF2A1; GTF2A2; MYC; MYCN; NR1H3; SREBF1.